Organism: Drosophila melanogaster
Source: TFLink, small- and large-scale evidence

Targets (11):
CG13197 CG32772 CG4269 eIF2Bbeta ITP itpl1 itpl2 puc Swt1 Ugalt wal

Transcription factor: Rabex-5 (Rabaptin-5-associated exchange factor for Rab5)
